# abnormal placenta size

Organism: Mus musculus
Source: Mouse Genome Informatics, Mammalian Phenotype annotations of single-gene genotypes

anomaly in the size or shape of the organ of metabolic interchange between fetus and mother

Genes whose perturbation gives this phenotype (46):
- Notch2 (notch 2): Notch2<tm1Yha>/Notch2<tm1Yha> PMID:17359302
- Ly6e (lymphocyte antigen 6 family member E): Ly6e<em1(IMPC)Bay>/Ly6e<em1(IMPC)Bay>
- Zwilch (zwilch kinetochore protein): Zwilch<tm1.1(KOMP)Vlcg>/Zwilch<tm1.1(KOMP)Vlcg>
- Slc30a9 (solute carrier family 30 (zinc transporter), member 9): Slc30a9<em1(IMPC)Bay>/Slc30a9<+>
- Myh10 (myosin, heavy polypeptide 10, non-muscle): Myh10<em1(IMPC)J>/Myh10<em1(IMPC)J>
- Amt (aminomethyltransferase): Amt<em1(IMPC)Tcp>/Amt<em1(IMPC)Tcp>
- Bloc1s2 (biogenesis of lysosomal organelles complex-1, subunit 2): Bloc1s2<tm1.1(KOMP)Mbp>/Bloc1s2<tm1.1(KOMP)Mbp>
- Fgf15 (fibroblast growth factor 15): Fgf15<tm1.1(KOMP)Vlcg>/Fgf15<tm1.1(KOMP)Vlcg>
- Ddx39a (DEAD box helicase 39a): Ddx39a<tm1b(KOMP)Wtsi>/Ddx39a<tm1b(KOMP)Wtsi>
- Mthfd2 (methylenetetrahydrofolate dehydrogenase (NAD+ dependent), methenyltetrahydrofolate cyclohydrolase): Mthfd2<tm1b(EUCOMM)Wtsi>/Mthfd2<tm1b(EUCOMM)Wtsi>
- Med1 (mediator complex subunit 1): Med1<tm3b(EUCOMM)Wtsi>/Med1<tm3b(EUCOMM)Wtsi>
- Anapc15 (anaphase promoting complex C subunit 15): Anapc15<tm1.1(KOMP)Vlcg>/Anapc15<tm1.1(KOMP)Vlcg>
- Itga3 (integrin alpha 3): Itga3<em1(IMPC)Mbp>/Itga3<em1(IMPC)Mbp>
- Myh9 (myosin, heavy polypeptide 9, non-muscle): Myh9<tm2(GFP/MYH10)Rsad>/Myh9<tm2(GFP/MYH10)Rsad> PMID:20679233; Myh9<tm4(GFP/MYH10/MYH9)Rsad>/Myh9<tm4(GFP/MYH10/MYH9)Rsad> PMID:20679233
- Fgfr1op2 (FGFR1 oncogene partner 2): Fgfr1op2<em1(IMPC)Mbp>/Fgfr1op2<em1(IMPC)Mbp>
- St14 (suppression of tumorigenicity 14 (colon carcinoma)): St14<tm1.1(KOMP)Vlcg>/St14<tm1.1(KOMP)Vlcg>
- Cox7c (cytochrome c oxidase subunit 7C): Cox7c<tm1b(KOMP)Mbp>/Cox7c<tm1b(KOMP)Mbp>
- Scrib (scribbled planar cell polarity): Scrib<tm1b(NCOM)Mfgc>/Scrib<tm1b(NCOM)Mfgc>
- Slc7a7 (solute carrier family 7 (cationic amino acid transporter, y+ system), member 7): Slc7a7<em1(IMPC)Bay>/Slc7a7<em1(IMPC)Bay>
- Dap3 (death associated protein 3): Dap3<Gt(OST147863)Lex>/Dap3<Gt(OST147863)Lex> PMID:17135360
- Adar (adenosine deaminase, RNA-specific): Adar<tm1b(EUCOMM)Wtsi>/Adar<tm1b(EUCOMM)Wtsi>
- Cxcr4 (C-X-C motif chemokine receptor 4): Cxcr4<em1(IMPC)Mbp>/Cxcr4<+>; Cxcr4<em1(IMPC)Mbp>/Cxcr4<em1(IMPC)Mbp>
- Gnptab (N-acetylglucosamine-1-phosphate transferase, alpha and beta subunits): Gnptab<em1(IMPC)Mbp>/Gnptab<em1(IMPC)Mbp>
- Med16 (mediator complex subunit 16): Med16<tm1b(KOMP)Wtsi>/Med16<tm1b(KOMP)Wtsi>; Med16<tm1b(KOMP)Wtsi>/Med16<+>
- Pus7 (pseudouridylate synthase 7): Pus7<em1(IMPC)J>/Pus7<em1(IMPC)J>
- Klb (klotho beta): Klb<em1(IMPC)J>/Klb<em1(IMPC)J>
- Ranbp1 (RAN binding protein 1): Ranbp1<tm1b(KOMP)Wtsi>/Ranbp1<tm1b(KOMP)Wtsi>
- Ssr1 (signal sequence receptor, alpha): Ssr1<em1(IMPC)Mbp>/Ssr1<em1(IMPC)Mbp>
- Grhl2 (grainyhead like transcription factor 2): Grhl2<em1(IMPC)Mbp>/Grhl2<em1(IMPC)Mbp>
- Hmox1 (heme oxygenase 1): Hmox1<em1(IMPC)Mbp>/Hmox1<em1(IMPC)Mbp>
- Hacd1 (3-hydroxyacyl-CoA dehydratase 1): Hacd1<em1(IMPC)Mbp>/Hacd1<em1(IMPC)Mbp>
- Ola1 (Obg-like ATPase 1): Ola1<em1(IMPC)Bay>/Ola1<em1(IMPC)Bay>
- Piezo1 (piezo-type mechanosensitive ion channel component 1): Piezo1<tm1b(KOMP)Wtsi>/Piezo1<+>; Piezo1<tm1b(KOMP)Wtsi>/Piezo1<tm1b(KOMP)Wtsi>
- Focad (focadhesin): Focad<em1(IMPC)Bay>/Focad<em1(IMPC)Bay>
- Sufu (SUFU negative regulator of hedgehog signaling): Sufu<tm1b(KOMP)Wtsi>/Sufu<tm1b(KOMP)Wtsi>
- Cars2 (cysteinyl-tRNA synthetase 2, mitochondrial): Cars2<em1(IMPC)Bay>/Cars2<+>
- Shmt2 (serine hydroxymethyltransferase 2 (mitochondrial)): Shmt2<em1(IMPC)Bay>/Shmt2<em1(IMPC)Bay>
- Cramp1 (cramped chromatin regulator 1): Cramp1<em1(IMPC)Bay>/Cramp1<em1(IMPC)Bay>
- Rtl1 (retrotransposon Gaglike 1): Rtl1<tm1Fuis>/Rtl1<+> PMID:18176565
- Wdcp (WD repeat and coiled coil containing): Wdcp<em1(IMPC)Bay>/Wdcp<em1(IMPC)Bay>
- Arhgap28 (Rho GTPase activating protein 28): Arhgap28<em1(IMPC)Mbp>/Arhgap28<em1(IMPC)Mbp>
- Fzr1 (fizzy and cell division cycle 20 related 1): Fzr1<tm1.1(KOMP)Vlcg>/Fzr1<tm1.1(KOMP)Vlcg>
- Brat1 (BRCA1-associated ATM activator 1): Brat1<em1(IMPC)Bay>/Brat1<em1(IMPC)Bay>
- Ankmy2 (ankyrin repeat and MYND domain containing 2): Ankmy2<em1(IMPC)Bay>/Ankmy2<+>
- Myo18a (myosin XVIIIA): Myo18a<tm1b(KOMP)Wtsi>/Myo18a<tm1b(KOMP)Wtsi>
- Sfmbt2 (Scm-like with four mbt domains 2): Sfmbt2<em1(IMPC)Mbp>/Sfmbt2<+>

Further genes annotated to more specific terms (96):
Rpgrip1l, Prl7d1, Nrk, Snx13, Cul4b, Rgcc, Chm, Ccdc134, Tex19.1, Utf1, Ghr, Amot, C3, Psph, Ddx3x, Ago2, Atp11a, Braf, Senp2, Rapgef2, Smg9, Epcam, Minute, Meg3, Nsdhl,
Egfr, Cdkn1c, Adm, Plac1, Tlk2, Slc52a3, Igf2r, Cert1, Raf1, Kcnq1ot1, Esx1, Vps4b, Jup, Met, Fos, Gab1, Peg10, Igf2, Alkbh1, Fgg, Npm1, Rictor, Celf1, Slc38a4, Dph3,
Gjc1, Igf2bp1, Tyrobp, Birc6, Mir127, Pon3, Gjb3, Ssr3, Pdgfra, Syde1, Llgl2, Il5, Ada, Hdac8, Mest, Gjb5, Fbxl12, Elp1, Ptp4a2, Lepr, Elavl1, Akt1, Pcgf6, Ern1, Stk11,
Arid1a, H13, Pgf, Hgf, Wbp11, Pgp, Gpc3, G6pdx, Nipbl, Fbxw8, H19, Grb10, Cbs, Phlda2, Hcst, Ehmt2, Map2k1, Nek9, Hsd17b2, Plk2, Fryl

Identifier: MP:0004258
Parent terms: is a abnormal placenta morphology
Child terms with annotated genes: abnormal placenta weight (42); small placenta (82); enlarged placenta (21)
